Organism: Homo sapiens
Source: Enrichr library DisGeNET
Set type: genes associated with a disease
Resource: https://www.disgenet.org

Genes (17):
- FGFR2 (fibroblast growth factor receptor 2)
- PORCN (porcupine O-acyltransferase)
- NSD2 (nuclear receptor binding SET domain protein 2)
- FGFRL1 (fibroblast growth factor receptor like 1)
- EYA1 (EYA transcriptional coactivator and phosphatase 1)
- GMNN (geminin DNA replication inhibitor)
- SIX5 (SIX homeobox 5)
- RPL26 (ribosomal protein L26)
- POR (cytochrome p450 oxidoreductase)
- SOST (sclerostin)
- LETM1 (leucine zipper and EF-hand containing transmembrane protein 1)
- EDNRA (endothelin receptor type A)
- B3GLCT (beta 3-glucosyltransferase)
- CPLX1 (complexin 1)
- TBX15 (T-box transcription factor 15)
- CTBP1 (C-terminal binding protein 1)
- SIX1 (SIX homeobox 1)

Set: Narrowing of ear canal
